Organism: Homo sapiens
Source: DisGeNET, curated associations
Class: Neoplastic Process

Associated genes (12):
- NF2 (NF2, moesin-ezrin-radixin like (MERLIN) tumor suppressor): score 0.33; CTD; 1 papers
- CST3 (cystatin C): score 0.31; CTD; 1 papers
- CSTB (cystatin B): score 0.31; CTD; 1 papers
- PGR (progesterone receptor): score 0.31; CTD; 3 papers
- PTEN (phosphatase and tensin homolog): score 0.31; CTD; 1 papers
- AKT1 (AKT serine/threonine kinase 1): score 0.30; CTD; 1 papers
- ALAD (aminolevulinate dehydratase): score 0.30; CTD; 1 papers
- CTSL (cathepsin L): score 0.30; CTD; 1 papers
- HES1 (hes family bHLH transcription factor 1): score 0.30; CTD; 1 papers
- SMO (smoothened, frizzled class receptor): score 0.30; CTD; 1 papers
- MLLT10 (MLLT10 histone lysine methyltransferase DOT1L cofactor): score 0.30; CTD; 1 papers
- BAP1 (BRCA1 associated deubiquitinase 1): score 0.30; CTD; 1 papers

Disease: Benign Meningioma
UMLS: C0281784
